# PMC3930188-813067.f1.pdf-86-MECP2 MECP2

Organism: Homo sapiens
Source: Enrichr library Rummagene transcription factors
Set type: gene sets mined from supplementary tables of open-access papers
Resource: https://rummagene.com/

Genes (70):
BORCS8-MEF2B, EEF1AKMT2, MECR, MED10, MED13L, MED14, MED15, MED16, MED17, MED20, MED22, MED23, MED24, MED26, MED27, MED28, MED30, MED4, MED7, MED8, MED9, MEF2A, MEF2B, MEF2C, MEF2D,
MEFV, MEGF10, MEGF11, MEGF6, MEGF8, MEI1, MEIS1, MEIS3, MEIS3P1, MEIS3P2, MELTF, MEMO1, MEN1, MEOX1, MEP1A, MEP1B, MEPCE, MESD, MESP1, METAP1, METAP2, METRN, METRNL, METTL1, METTL15,
METTL15P1, METTL16, METTL8, METTL9, MEX3C, MFAP1, MFAP2, MFAP3, MFAP3L, MFAP5, MFF, MFGE8, MFHAS1, MFN1, MFN2, MFNG, MFRP, MFSD1, NTMT1, TLNRD1

Study: PMC3930188
